Organism: Candida parapsilosis CDC317
Source: Gene Ontology annotations
Aspect: biological process
Evidence codes: IEA electronic annotation

Genes annotated directly (3):
- MCD1 (kleisin alpha): acts upstream of or within, IEA
- CPAR2_212580 (uncharacterized protein): acts upstream of or within, IEA
- SNF2 (SWI/SNF catalytic subunit): acts upstream of or within, IEA

GO term: mitotic sister chromatid cohesion
The cell cycle process in which the sister chromatids of a replicated chromosome are joined along the entire length of the chromosome, from their formation in S phase through metaphase during a mitotic cell cycle. This cohesion cycle is critical for high fidelity chromosome transmission.
Identifier: GO:0007064
Parent terms: is a sister chromatid cohesion
